Organism: Canis lupus familiaris
Source: Gene Ontology annotations
Aspect: biological process
Evidence codes: IEA electronic annotation

Genes annotated directly (2):
- ACTN3 (actinin alpha 3): involved in, IEA
- CFLAR (CASP8 and FADD like apoptosis regulator): involved in, IEA

GO term: skeletal muscle atrophy
A process, occurring in skeletal muscle, that is characterized by a decrease in protein content, fiber diameter, force production and fatigue resistance in response to different conditions such as starvation, aging and disuse.
Identifier: GO:0014732
Parent terms: is a striated muscle atrophy; is a skeletal muscle adaptation
